ecdysteroid catabolic process (GO:0046344)
Drosophila melanogaster, FlyEnrichr library GO Biological Process GeneRIF

Set type: genes linked to the term through PubMed papers that mention both

Genes (14):
Ada, ban, chinmo, DopEcR, EcR, Eip74EF, ftz-f1, Gclc, mir-125, N, prd, Sgs3, wts, yki
